Organism: Bos taurus
Source: Gene Ontology annotations
Aspect: molecular function
Evidence codes: IEA electronic annotation

Genes annotated directly (2):
- PDZD8 (PDZ domain containing 8): enables, IEA
- SELENON (selenoprotein N): enables, IEA

GO term: mitochondrion-endoplasmic reticulum membrane tether activity
The binding activity of a molecule that brings together a mitochondrial outer membrane and an ER membrane either via membrane lipid binding or by interacting with a mitochondrial outer membrane protein, to establish or maintain the localization of the mitochondrion.
Identifier: GO:0140474
Synonyms: endoplasmic reticulum-mitochondrion membrane adaptor activity; endoplasmic reticulum-mitochondrion membrane tether activity; ER-mitochondrion membrane adaptor activity; ER-mitochondrion membrane tether activity; mitochondrion-endoplasmic reticulum membrane adaptor activity; mitochondrion-ER membrane adaptor activity
Parent terms: is a endoplasmic reticulum-organelle membrane tether activity
